1-phosphatidylinositol-5-phosphate 4-kinase activity
Xenopus laevis, Gene Ontology annotations

Catalysis of the reaction: a 1-phosphatidyl-1D-myo-inositol 5-phosphate + ATP = a 1-phosphatidyl-1D-myo-inositol 4,5-bisphosphate + ADP + H+.

Identifier: GO:0016309
Synonyms: PIP4K
Parent terms: is a phosphatidylinositol kinase activity
Aspect: molecular function
Evidence codes: IEA electronic annotation

Genes annotated directly: enables, IEA (6):
- pip4k2b.S (phosphatidylinositol-5-phosphate 4-kinase, type II, beta S homeolog)
- pip4k2b.L (phosphatidylinositol-5-phosphate 4-kinase, type II, beta L homeolog)
- pip4k2a.S (phosphatidylinositol-5-phosphate 4-kinase S homeolog, type II, alpha)
- pip4k2a.L (phosphatidylinositol-5-phosphate 4-kinase, type II, alpha L homeolog)
- pip4k2c.L (phosphatidylinositol-5-phosphate 4-kinase, type II, gamma L homeolog)
- pip4k2c.S (phosphatidylinositol-5-phosphate 4-kinase, type II, gamma S homeolog)
